Organism: Bos taurus
Source: Gene Ontology annotations
Aspect: molecular function
Evidence codes: IEA electronic annotation; ISS sequence or structural similarity

Genes annotated directly (3):
- CYP1A1 (cytochrome P450 family 1 subfamily A member 1): enables, IEA
- CYP19A1 (cytochrome P450 family 19 subfamily A member 1): enables, ISS; IEA
- CYP1A2 (cytochrome P450 family 1 subfamily A member 2): enables, IEA

GO term: estrogen 2-hydroxylase activity
Catalysis of the reaction: estrogen + reduced [NADPH--hemoprotein reductase] + O2 = 2-hydroxyestrogen + H+ + H2O + oxidized [NADPH--hemoprotein reductase].
Identifier: GO:0101021
Synonyms: oestrogen 2-hydroxylase activity
Parent terms: is a steroid hydroxylase activity; is a oxidoreductase activity, acting on paired donors, with incorporation or reduction of molecular oxygen, reduced flavin or flavoprotein as one donor, and incorporation of one atom of oxygen
